# metanephros development

Organism: Danio rerio
Source: Gene Ontology annotations
Aspect: biological process
Evidence codes: IEA electronic annotation; ISS sequence or structural similarity

The process whose specific outcome is the progression of the metanephros over time, from its formation to the mature structure. In mammals, the metanephros is the excretory organ of the fetus, which develops into the mature kidney and is formed from the rear portion of the nephrogenic cord. The metanephros is an endocrine and metabolic organ that filters the blood and excretes the end products of body metabolism in the form of urine.

Genes annotated directly (2):
- bmp7b (bone morphogenetic protein 7b): involved in, IEA
- gdnfa (glial cell derived neurotrophic factor a): involved in, ISS

Further genes annotated to more specific terms (6):
tcf21, sall3a, sall1b, sall1a, sall3b, kif26ba

Identifier: GO:0001656
Parent terms: is a kidney development
Child terms with annotated genes: metanephros morphogenesis (5); metanephric mesenchyme development (1); metanephric nephron development (6)
